Dhx8
Mus musculus, miEAA, miRTarBase mature

microRNAs (5):
mmu-miR-1896, mmu-miR-3064-5p, mmu-miR-3085-3p, mmu-miR-328-3p, mmu-miR-3104-3p
